Organism: Danio rerio
Source: ZFIN single-gene phenotypes, by affected structure or process
Aspect: zebrafish anatomy
Further genes annotated only to more specific terms: 450

Genes whose perturbation gives this phenotype (3):
- gad1b (glutamate decarboxylase 1b): (head mesenchyme spatial pattern) WIK + MO1-gad1b ZDB-PUB-180913-8; (head mesenchyme spatial pattern) WIK + MO2-gad1b ZDB-PUB-180913-8
- kmt2d (lysine methyltransferase 2D): (vasculature decreased size) kmt2d<zy59/zy59>; la116Tg ZDB-PUB-190904-3
- pdgfra (platelet-derived growth factor receptor, alpha polypeptide): (neural crest cell migration process quality) pdgfra<smh1300Gt/smh1300Gt>; ba2Tg ZDB-PUB-170209-18

Phenotype: oral region
Region of the head where the mouth and oral structures are located.
Identifier: ZFA:0000590
Parent terms: is a anatomical cluster; part of head
Child terms with annotated genes: mouth (59); oral epithelium (3); oral cavity (6); palatoquadrate arch (188); ventral mandibular arch (400); stomodeum (4); oral ectoderm (4)
